# PMC6736888-41598 2019 49297 MOESM4 ESM.xlsx-HER2 exclusive-UPREGULATED ERBB2

Organism: Homo sapiens
Source: Enrichr library Rummagene kinases
Set type: gene sets mined from supplementary tables of open-access papers
Resource: https://rummagene.com/

Genes (44):
- ANKRD22 (ankyrin repeat domain 22)
- CST11 (cystatin 11)
- EFNA3 (ephrin A3)
- ERBB2 (erb-b2 receptor tyrosine kinase 2)
- FANCI (FA complementation group I)
- FGB (fibrinogen beta chain)
- FGG (fibrinogen gamma chain)
- HMGA2 (high mobility group AT-hook 2)
- IDO1 (indoleamine 2,3-dioxygenase 1)
- ISX (intestine specific homeobox)
- KCNK1 (potassium two pore domain channel subfamily K member 1)
- KIRREL2 (kirre like nephrin family adhesion molecule 2)
- KMO (kynurenine 3-monooxygenase)
- KRT19 (keratin 19)
- KRT35 (keratin 35)
- LAGE3 (L antigen family member 3)
- LDLRAD1 (low density lipoprotein receptor class A domain containing 1)
- LRRC10B (leucine rich repeat containing 10B)
- LYPD4 (LY6/PLAUR domain containing 4)
- MAGEB1 (MAGE family member B1)
- MAGEB2 (MAGE family member B2)
- MAGEB4 (MAGE family member B4)
- MB (myoglobin)
- NME1 (NME/NM23 nucleoside diphosphate kinase 1)
- OLIG1 (oligodendrocyte transcription factor 1)
- ONECUT1 (one cut homeobox 1)
- PANX3 (pannexin 3)
- PAQR6 (progestin and adipoQ receptor family member 6)
- PCSK9 (proprotein convertase subtilisin/kexin type 9)
- PSORS1C2 (psoriasis susceptibility 1 candidate 2)
- RACGAP1 (Rac GTPase activating protein 1)
- RGS8 (regulator of G protein signaling 8)
- RUNDC3A (RUN domain containing 3A)
- SDR16C5 (short chain dehydrogenase/reductase family 16C member 5)
- SH2D6 (SH2 domain containing 6)
- SLC50A1 (solute carrier family 50 member 1)
- SORD (sorbitol dehydrogenase)
- STK31 (serine/threonine kinase 31)
- TLE6 (TLE family member 6, subcortical maternal complex member)
- TMEM72 (transmembrane protein 72)
- TPD52 (tumor protein D52)
- TRIM10 (tripartite motif containing 10)
- TTR (transthyretin)
- UBD (ubiquitin like modifier D)

Study: PMC6736888
